GO0018105 peptidyl serine phosphorylation
Mus musculus, miEAA, miRWalk GO mature

microRNAs (52):
- mmu-miR-425-5p
- mmu-miR-362-5p
- mmu-miR-15a-5p
- mmu-miR-324-3p
- mmu-miR-149-5p
- mmu-miR-31-5p
- mmu-miR-20a-5p
- mmu-miR-297a-5p
- mmu-miR-140-5p
- mmu-miR-181a-5p
- mmu-miR-93-5p
- mmu-miR-20b-5p
- mmu-miR-200c-3p
- mmu-miR-181a-1-3p
- mmu-miR-34b-5p
- mmu-miR-190a-5p
- mmu-miR-9-5p
- mmu-miR-301b-3p
- mmu-miR-17-5p
- mmu-miR-497a-5p
- mmu-mir-100
- mmu-miR-101a-3p
- mmu-miR-26a-5p
- mmu-miR-150-5p
- mmu-miR-124-3p
- mmu-miR-758-3p
- mmu-miR-16-5p
- mmu-miR-451a
- mmu-miR-223-3p
- mmu-miR-106b-5p
- mmu-miR-24-3p
- mmu-miR-7b-5p
- mmu-miR-122-5p
- mmu-miR-34c-5p
- mmu-miR-34a-5p
- mmu-miR-541-5p
- mmu-miR-106a-5p
- mmu-miR-19b-3p
- mmu-miR-141-3p
- mmu-miR-195a-5p
- mmu-miR-449a-5p
- mmu-miR-503-5p
- mmu-let-7b-5p
- mmu-miR-709
- mmu-miR-145a-5p
- mmu-miR-92a-3p
- mmu-miR-205-5p
- mmu-miR-200b-3p
- mmu-miR-30e-5p
- mmu-miR-210-3p
- mmu-miR-340-5p
- mmu-miR-136-5p
